very-long-chain enoyl-CoA reductase activity
Dictyostelium discoideum, Gene Ontology annotations

Catalysis of the reaction: a very-long-chain 2,3-saturated fatty acyl-CoA + NADP+ = a very-long-chain (2E)-enoyl-CoA + H+ + NADPH. This reaction is the fourth (reduction) step of the four-step fatty acid elongation cycle in the endoplasmic reticulum that extends fatty acids of C-16 or longer with an additional 2-C unit.

Identifier: GO:0102758
Parent terms: is a oxidoreductase activity, acting on the CH-CH group of donors, NAD or NADP as acceptor
Aspect: molecular function
Evidence codes: IBA biological aspect of ancestor; IEA electronic annotation; ISS sequence or structural similarity

Genes annotated directly (1):
- gpsn2 (synaptic glycoprotein SC2-like protein): enables, IEA; ISS; IBA
